Organism: Canis lupus familiaris
Source: Gene Ontology annotations
Aspect: molecular function
Evidence codes: IEA electronic annotation

Genes annotated directly (1):
- LRP1 (LDL receptor related protein 1): enables, IEA

GO term: alpha-2 macroglobulin receptor activity
Combining with alpha-2 macroglobulin and delivering alpha-2 macroglobulin into the cell via receptor-mediated endocytosis.
Identifier: GO:0016964
Parent terms: is a cargo receptor activity
